# decreased melanocyte number

Organism: Mus musculus
Source: Mouse Genome Informatics, Mammalian Phenotype annotations of single-gene genotypes

reduced number of the cells that produce pigment

Genes whose perturbation gives this phenotype (2):
- Fscn1 (fascin actin-bundling protein 1): Fscn1<Gt(OST124903)Lex>/Fscn1<Gt(OST124903)Lex> PMID:23633513
- Sox10 (SRY (sex determining region Y)-box 10): Sox10<tm1Weg>/Sox10<+> PMID:11156606; Sox10<tm1Weg>/Sox10<tm1Weg> PMID:11156606; Sox10<gt>/Sox10<tm1Weg> PMID:25399070

Identifier: MP:0012023
Parent terms: is a abnormal melanocyte number
